Disease: megaconial type congenital muscular dystrophy
Species: Caenorhabditis elegans
Database: Alliance of Genome Resources disease annotations
Description: A congenital muscular dystrophy characterized by autosomal recessive inheritance of early-onset muscle wasting and intellectual disability with enlarged mitochondria that are more prevalent towards the periphery of the fibers that has material basis in homozygous or compound heterozygous mutation in the CHKB gene on chromosome 22q13.
Identifier: DOID:0110632
Synonyms: congenital megaconial myopathy; congenital muscular dystrophy due to phosphatidylcholine biosynthesis defect; congenital muscular dystrophy with mitochondrial structural abnormalities; MDCMC; megaconial congenital muscular dystrophy
Parent terms: is a congenital muscular dystrophy; is a autosomal recessive disease
Evidence codes: IEA electronic annotation

Associated genes (6):
- ckb-4 (Choline/ethanolamine kinase): implicated via orthology, IEA based on CHKB (Hsa), Chkb (Mmu)
- ckb-1 (Choline kinase B1): implicated via orthology, IEA based on CHKB (Hsa), Chkb (Mmu)
- cka-1 (Choline/ethanolamine kinase): implicated via orthology, IEA based on CHKB (Hsa), Chkb (Mmu)
- ckb-3 (Putative choline kinase B3): implicated via orthology, IEA based on CHKB (Hsa), Chkb (Mmu)
- cka-2 (Choline kinase A2): implicated via orthology, IEA based on CHKB (Hsa), Chkb (Mmu)
- ckb-2 (Choline kinase B2): implicated via orthology, IEA based on CHKB (Hsa), Chkb (Mmu)
